Organism: Homo sapiens
Source: ChEA3 tissue library, lymphatic
Content: genes co-expressed with the factor in samples of this tissue

Co-expressed genes (300):
RAI14, FJX1, PRXL2A, ARHGEF28, TNPO1, KCTD8, DOCK4, ENKUR, ITGA2, PAFAH1B2, ANXA2, ARHGAP18, GBE1, CDH5, APLP2, CYP51A1, MEX3D, MSANTD3, TM4SF18, SLC35E4, EHD4, B4GALT2, CRIM1, AKAP12, LIMS3,
EPHB2, SHROOM4, LIMS1, PECAM1, BCL10, BCAT1, PGM2L1, PRSS23, LAMA4, HSPD1P16, ARSJ, HES2, ANLN, PTPN14, PAQR3, MYOF, TSPAN15, RPSAP52, CALCRL, SCN5A, AGPS, ULBP3, TMEFF1, KDR, SLC12A2,
PODXL, MYO1B, TXNRD1, S100A16, ABCE1, TUBB6, GAS2L3, CTNNA1, PVR, KIFBP, CDK2AP1, AC073621.2, PDPN, NRP2, CNN3, ESM1, ANKRD1, CCT5, DDAH1, POLR3G, PFKP, HTR1B, YES1, P4HA3, AFAP1L1,
RPL12P14, MARCHF3, ICMT, PSMD4P1, SPIRE1, CD59, HOXA11, CFAP58, GNG12, CENPI, MARCKS, FRMD6, LRRC8A, CDC42BPA, YBX1P10, ANXA2P2, CEP55, ADGRF5P1, AK5, RP11-115L11.1, PLXNA2, DIPK2B, CCIN, NECTIN3, ASAP2,
GINS1, ADORA2B, ACVRL1, AJUBA, SEMA3A, RGS4, BNC1, CD93, MID2, GS1-44D20.1, TMX2P1, FKBP1C, SLC16A1, PDGFB, NRAS, WDR36, DPY19L1, FGD5P1, NALF1, AFAP1, NLN, THBS1, AC003080.4, TMTC3, VANGL1,
GNG11, COL8A1, ESX1, MID1, TARS1, PTX3, CSE1L, GAPDHP46, PDP1, TCF15, CLEC14A, PCDHGA11, GPR143, MCFD2, ANGPT2, BTBD10, SSR3, PXDN, SHE, ARHGAP21, RASSF8, SMIM13, AGPAT5, RPEL1, DDB1,
SCRN1, PHACTR2, SETP14, ZC3H12C, STRIP2, MAP1B, HOXD1, PALM2AKAP2, ELAPOR2, PRXL2B, PIR, CALR, CTTN, ITGA6, SH3TC2, CACNG6, DHX32, FAM124B, JCAD, ARHGAP29, PIK3C2A, MYCT1, BMP6, TNFSF18, SQLE,
PSMD1, RP11-386G11.11, RTCA, NYAP1, ADGRL4, TXNDC5, GREB1L, NT5E, TUBAP1, GLTP, FZD4, NHSL1, ZNF697, ZNRF2P1, BACE2, PPFIBP1, YBX1P6, JAG1, DYRK3, CALU, HEY1, APP, HRH1, ST6GALNAC3, SACK1D,
ZNF702P, BTBD10P1, IPO7, RP11-717K11.2, C1GALT1P2, NRARP, TRIP13, CARD6, CMKLR2, NPM1P9, RANP1, PCDHGB4, CDH13, NPM1P21, TRIM37, PAWR, SKIDA1, ZFP64, FLNB, PREX2, KIF20A, RP11-324J13.1, NID2, HECW2, ANO4,
PRSS12, STEAP1B, PLS3, ZDHHC13, AC073109.2, SNCA, COL4A1, IGKV1OR9-2, CYCSP45, CTNNA1P1, CPT1C, COPB1, SYTL4, SLK, SLC7A11, NFIB, RP11-23F23.3, UACA, XRCC6P2, GRPEL2, PSMD2, EFEMP1, DKK1, NPM1P5, GLCE,
PLCD4, SLC9D1, MFAP3, PWP1, CTD-2033A16.2, GSTO1, RP11-365D23.4, CADPS2, LMNB2, POLR3A, ZFHX4, PGBD1, RBM17P2, EPHX4, ADRB1, NALCN, ZFYVE9, SEC23A, TPM4, GBX2, SETSIP, C8orf48, PAPSS2, FSCN1, GAPDHP67,
ADAMTS18, ARHGEF12, IL6ST, ACER3, EIF4BP3, RP11-592N21.1, NUDT15, NAP1L4P3, GPX1P2, RP11-133K1.1, PIEZO2, MCMBP, GAL, PGAP4, FKBP1B, RPSAP61, MAP7D3, RDX, SNX12, FGF2, GCOM1, AIMP2, E2F7, PURG, IGKV1OR-2

Transcription factor: ARNTL2 (basic helix-loop-helix ARNT like 2)
